Myo6
Mus musculus, miEAA, miRTarBase mature

microRNAs (5):
- mmu-miR-324-3p
- mmu-miR-362-5p
- mmu-miR-425-5p
- mmu-miR-758-3p
- mmu-miR-9-5p
